Organism: Mus musculus
Source: Mouse Genome Informatics, Mammalian Phenotype annotations of single-gene genotypes

Genes whose perturbation gives this phenotype (273):
- 1700025G04Rik: 1700025G04Rik<em1(IMPC)Mbp>/1700025G04Rik<em1(IMPC)Mbp>
- 4933430I17Rik: 4933430I17Rik<tm1a(EUCOMM)Wtsi>/4933430I17Rik<tm1a(EUCOMM)Wtsi>
- Acbd3: Acbd3<tm1b(EUCOMM)Hmgu>/Acbd3<+>
- Ackr5: Gpr182<tm2b(KOMP)Wtsi>/Gpr182<tm2b(KOMP)Wtsi>
- Acsf2: Acsf2<tm1.1(KOMP)Vlcg>/Acsf2<tm1.1(KOMP)Vlcg>
- Adamts18: Adamts18<tm1.1(KOMP)Vlcg>/Adamts18<tm1.1(KOMP)Vlcg>
- Adcy1: Adcy1<tm1b(EUCOMM)Wtsi>/Adcy1<tm1b(EUCOMM)Wtsi>
- Afmid: Afmid<tm1b(EUCOMM)Wtsi>/Afmid<tm1b(EUCOMM)Wtsi>
- Agtrap: Agtrap<em1(IMPC)Mbp>/Agtrap<em1(IMPC)Mbp>
- Aldh3a2: Aldh3a2<tm1a(EUCOMM)Wtsi>/Aldh3a2<tm1a(EUCOMM)Wtsi>
- Alkbh8: Alkbh8<tm1b(EUCOMM)Hmgu>/Alkbh8<tm1b(EUCOMM)Hmgu>
- Ampd3: Ampd3<tm1Tm>/Ampd3<tm1Tm> PMID:23078545
- Anapc13: Anapc13<tm2b(EUCOMM)Wtsi>/Anapc13<+>
- Apex2: Apex2<em1(IMPC)H>/Apex2<em1(IMPC)H>
- Appl2: Appl2<tm1.1Test>/Appl2<tm1.1Test> PMID:26445298
- Areg: Areg<tm2b(EUCOMM)Hmgu>/Areg<tm2b(EUCOMM)Hmgu>
- Arpc4: Arpc4<tm1a(EUCOMM)Wtsi>/Arpc4<+>
- Aspa (aspartoacylase): Aspa<tm1b(EUCOMM)Wtsi>/Aspa<tm1b(EUCOMM)Wtsi>
- Atp11c: Atp11c<em1(IMPC)J>/Y
- Atp5mk: Atp5mk<tm1b(EUCOMM)Wtsi>/Atp5mk<tm1b(EUCOMM)Wtsi>
- Atp6v1c1: Atp6v1c1<tm1b(NCOM)Mfgc>/Atp6v1c1<+>
- Atrn: Atrn<tm1.1(KOMP)Vlcg>/Atrn<tm1.1(KOMP)Vlcg>
- Baat: Baat<em1(IMPC)Mbp>/Baat<em1(IMPC)Mbp>
- Bbs5 (Bardet-Biedl syndrome 5): Bbs5<tm1b(EUCOMM)Wtsi>/Bbs5<tm1b(EUCOMM)Wtsi>
- Bicra: Bicra<em1(IMPC)J>/Bicra<+>
- Bicral: Bicral<em1(IMPC)J>/Bicral<em1(IMPC)J>
- Bmp6: Bmp6<em1(IMPC)Ccpcz>/Bmp6<em1(IMPC)Ccpcz>
- Bmp7: Bmp7<tm1a(EUCOMM)Hmgu>/Bmp7<+>
- Bnip3l: Bnip3l<tm1.1Gwd>/Bnip3l<tm1.1Gwd> PMID:17420462
- Brip1: Brip1<em1(IMPC)J>/Brip1<em1(IMPC)J>
- Bscl2: Bscl2<tm1b(EUCOMM)Hmgu>/Bscl2<tm1b(EUCOMM)Hmgu>
- Btbd2: Btbd2<em1(IMPC)Mbp>/Btbd2<em1(IMPC)Mbp>
- Btg1: Btg1<em1(IMPC)Mbp>/Btg1<em1(IMPC)Mbp>
- Btg2: Btg2<tm1b(KOMP)Mbp>/Btg2<tm1b(KOMP)Mbp>
- Btrc: Btrc<tm1b(KOMP)Wtsi>/Btrc<tm1b(KOMP)Wtsi>
- Cav1: Cav1<em2(IMPC)Ics>/Cav1<em2(IMPC)Ics>
- Cblif: Cblif<tm1a(KOMP)Wtsi>/Cblif<tm1a(KOMP)Wtsi> PMID:27329747
- Ccnd2: Ccnd2<tm1b(KOMP)Mbp>/Ccnd2<tm1b(KOMP)Mbp>
- Ccnt1: Ccnt1<em1(IMPC)J>/Ccnt1<em1(IMPC)J>
- Cdk4: Cdk4<tm1b(NCOM)Mfgc>/Cdk4<+>
- Cdk5rap2: Cdk5rap2<tm1a(EUCOMM)Wtsi>/Cdk5rap2<tm1a(EUCOMM)Wtsi>
- Cdk6: Cdk6<tm1Bbd>/Cdk6<tm1Bbd> PMID:15315761; Cdk6<tm1b(EUCOMM)Wtsi>/Cdk6<tm1b(EUCOMM)Wtsi>
- Ces1f: Ces1f<tm1b(KOMP)Wtsi>/Ces1f<tm1b(KOMP)Wtsi>
- Chn1: Chn1<tm1.1(KOMP)Vlcg>/Chn1<tm1.1(KOMP)Vlcg>
- Chsy1: Chsy1<em1(IMPC)Mbp>/Chsy1<em1(IMPC)Mbp>
- Ckb: Ckb<tm1.1(KOMP)Wtsi>/Ckb<tm1.1(KOMP)Wtsi>
- Clec10a: Clec10a<tm1Hed>/Clec10a<tm1Hed> PMID:12077344
- Clstn1 (calsyntenin 1): Clstn1<tm1b(EUCOMM)Hmgu>/Clstn1<tm1b(EUCOMM)Hmgu>
- Cmpk2: Cmpk2<tm1b(KOMP)Wtsi>/Cmpk2<tm1b(KOMP)Wtsi>
- Cntd1: Cntd1<em1(IMPC)Mbp>/Cntd1<em1(IMPC)Mbp>
- Cpe: Cpe<tm1b(EUCOMM)Hmgu>/Cpe<tm1b(EUCOMM)Hmgu>
- Crlf2: Crlf2<em1(IMPC)Mbp>/Crlf2<em1(IMPC)Mbp>
- Csnk1g1: Csnk1g1<em1(IMPC)J>/Csnk1g1<em1(IMPC)J>
- Csnk1g2: Csnk1g2<tm1b(EUCOMM)Wtsi>/Csnk1g2<tm1b(EUCOMM)Wtsi>
- Csnk2a2: Csnk2a2<em1(IMPC)Mbp>/Csnk2a2<em1(IMPC)Mbp>
- Ctsa: Ctsa<tm2b(EUCOMM)Hmgu>/Ctsa<tm2b(EUCOMM)Hmgu>
- Cystm1: Cystm1<tm1b(EUCOMM)Hmgu>/Cystm1<tm1b(EUCOMM)Hmgu>
- D130043K22Rik: D130043K22Rik<tm1b(KOMP)Wtsi>/D130043K22Rik<tm1b(KOMP)Wtsi>
- Dact2: Dact2<tm1b(EUCOMM)Wtsi>/Dact2<tm1b(EUCOMM)Wtsi>
- Dbnl: Dbnl<tm1b(KOMP)Wtsi>/Dbnl<tm1b(KOMP)Wtsi>
- Dcaf10: Dcaf10<tm1.1(KOMP)Vlcg>/Dcaf10<tm1.1(KOMP)Vlcg>
- Ddx6: Ddx6<em1(IMPC)Mbp>/Ddx6<+>
- Dkk3 (dickkopf WNT signaling pathway inhibitor 3): Dkk3<tm1Cni>/Dkk3<tm1Cni> PMID:16508007
- Dnai4: Dnai4<em1(IMPC)J>/Dnai4<em1(IMPC)J>
- Dnajb14: Dnajb14<em1(IMPC)J>/Dnajb14<+>
- Dock9: Dock9<em1(IMPC)J>/Dock9<em1(IMPC)J>
- Dpp8: Dpp8<em1(IMPC)J>/Dpp8<em1(IMPC)J>
- Dtx3l: Dtx3l<em1(IMPC)H>/Dtx3l<em1(IMPC)H>
- Duox2: Duox2<em1(IMPC)Mbp>/Duox2<em1(IMPC)Mbp>
- Dym: Dym<em1(IMPC)Tcp>/Dym<em1(IMPC)Tcp>
- Eif2ak1: Eif2ak1<tm1Jjch>/Eif2ak1<tm1Jjch> PMID:11726526
- Elmod1: Elmod1<tm1b(EUCOMM)Hmgu>/Elmod1<tm1b(EUCOMM)Hmgu>
- Enam: Enam<abte>/Enam<+> PMID:22813216
- Epb41l5: Epb41l5<tm1a(EUCOMM)Hmgu>/Epb41l5<+>
- Epc1: Epc1<tm1a(EUCOMM)Wtsi>/Epc1<+>
- Eps15l1: Eps15l1<em1(IMPC)J>/Eps15l1<em1(IMPC)J>
- Esyt3: Esyt3<tm1b(EUCOMM)Wtsi>/Esyt3<tm1b(EUCOMM)Wtsi>
- Exoc6: Exoc6<hbd>/Exoc6<hbd> PMID:4596202
- Fam193a: Fam193a<em1(IMPC)J>/Fam193a<+>
- Fam53b: Fam53b<tm1b(EUCOMM)Hmgu>/Fam53b<tm1b(EUCOMM)Hmgu>
- Fanca: Fanca<tm1Faw>/Fanca<tm1Faw> PMID:10915769
- Fancf: Fancf<em1(IMPC)J>/Fancf<em1(IMPC)J>
- Fbxl20: Fbxl20<tm1b(KOMP)Wtsi>/Fbxl20<+>
- Fbxo7: Fbxo7<tm1a(EUCOMM)Wtsi>/Fbxo7<tm1a(EUCOMM)Wtsi> PMID:30840666
- Fgf11: Fgf11<tm1a(EUCOMM)Wtsi>/Fgf11<tm1a(EUCOMM)Wtsi>
- Firrm: Firrm<tm1a(EUCOMM)Hmgu>/Firrm<+>
- Fmo1: Fmo1<em1(IMPC)J>/Fmo1<em1(IMPC)J>
- Foxo1: Foxo1<tm1b(EUCOMM)Wtsi>/Foxo1<+>
- Foxo3: Foxo3<tm1Nmt>/Foxo3<tm1Nmt> PMID:18371339; Foxo3<tm1.1(KOMP)Vlcg>/Foxo3<tm1.1(KOMP)Vlcg>
- Foxp3: Foxp3<sf>/Y PMID:2053595
- Gas7: Gas7<em1(IMPC)J>/Gas7<em1(IMPC)J>
- Gatad2b: Gatad2b<tm1b(EUCOMM)Hmgu>/Gatad2b<+>
- Gcgr: Gcgr<tm1.1(KOMP)Vlcg>/Gcgr<tm1.1(KOMP)Vlcg>
- Gcsh: Gcsh<em1(IMPC)H>/Gcsh<+>
- Gdf2: Gdf2<tm1.1(KOMP)Vlcg>/Gdf2<tm1.1(KOMP)Vlcg>
- Gipc3: Gipc3<tm1b(KOMP)Wtsi>/Gipc3<tm1b(KOMP)Wtsi>
- Gjb3: Gjb3<tm1.1(KOMP)Vlcg>/Gjb3<+>
- Gm4922: Gm4922<em1(IMPC)Tcp>/Gm4922<em1(IMPC)Tcp>
- Gnpda2: Gnpda2<tm1.1(KOMP)Vlcg>/Gnpda2<tm1.1(KOMP)Vlcg>
- Gp1bb: Gp1bb<tm1.1(KOMP)Vlcg>/Gp1bb<tm1.1(KOMP)Vlcg>
- Gpi1 (glucose-6-phosphate isomerase 1): Gpi1<b-m1Neu>/Gpi1<b-m1Neu> PMID:8417789; Gpi1<b-m2Neu>/Gpi1<b-m2Neu> PMID:8417789
- Gprc5c (G protein-coupled receptor, family C, group 5, member C): Gprc5c<tm1Yhir>/Gprc5c<tm1Yhir> PMID:21840300
- Gramd2b: Gramd2b<em1(IMPC)J>/Gramd2b<em1(IMPC)J>
- Gt(ROSA)26Sor: Gt(ROSA)26Sor<tm1.1(Aco1*)Mwh>/Gt(ROSA)26Sor<tm1.1(Aco1*)Mwh> PMID:23455710
- Hk1: Hk1<dea>/Hk1<dea> PMID:11783948
- Hnrnph1: Hnrnph1<tm1b(KOMP)Wtsi>/Hnrnph1<+>
- Htr1f (5-hydroxytryptamine (serotonin) receptor 1F): Htr1f<tm1.1(KOMP)Vlcg>/Htr1f<tm1.1(KOMP)Vlcg>
- Ing2: Ing2<tm1.1(KOMP)Vlcg>/Ing2<+>
- Iqce: Iqce<tm1b(EUCOMM)Hmgu>/Iqce<tm1b(EUCOMM)Hmgu>
- Iqcj (IQ motif containing J): Iqcj<em1(IMPC)J>/Iqcj<em1(IMPC)J>
- Irag1: Irag1<em1(IMPC)Ccpcz>/Irag1<em1(IMPC)Ccpcz>
- Irf8: Irf8<tm1b(KOMP)Wtsi>/Irf8<tm1b(KOMP)Wtsi>
- Itch: Itch<tm1(NCOM)Cmhd>/Itch<+>
- Itga8: Itga8<tm1b(KOMP)Wtsi>/Itga8<+>
- Itgb3: Itgb3<tm1Mgin>/Itgb3<tm1Mgin> PMID:17627302
- Kcnb1: Kcnb1<tm1b(EUCOMM)Hmgu>/Kcnb1<tm1b(EUCOMM)Hmgu>
- Kcne1: Kcne1<tm1b(EUCOMM)Hmgu>/Kcne1<tm1b(EUCOMM)Hmgu>
- Kcnk13: Kcnk13<em1(IMPC)H>/Kcnk13<em1(IMPC)H>
- Kcnn4: Kcnn4<tm1Rklr>/Kcnn4<tm1Rklr> PMID:19037656
- Kctd9: Kctd9<em1(IMPC)J>/Kctd9<em1(IMPC)J>
- Kdm3b: Kdm3b<em1(IMPC)Tcp>/Kdm3b<+>
- Kel (Kell metallo-endopeptidase): Kel<tm1Slee>/Kel<tm1Slee> PMID:19544475
- Kif20a: Kif20a<tm1b(EUCOMM)Hmgu>/Kif20a<+>
- Kit: Kit<Wads>/Kit<Wads> PMID:15731517; Kit<Mhdasco1>/Kit<Mhdasco1> PMID:17612398; Kit<Mhdasco5>/Kit<Mhdasco5> PMID:17612398; 2 more
- Kitl: Kitl<Sl-22R>/Kitl<+> PMID:12242245; Kitl<Sl-31R>/Kitl<+> PMID:12242245; Kitl<Sl-36R>/Kitl<+> PMID:12242245; 11 more
- Klf13: Klf13<tm1Coll>/Klf13<tm1Coll> PMID:18285334
- Klf16: Klf16<em1(IMPC)J>/Klf16<+>
- Klhl2: Klhl2<em1(IMPC)J>/Klhl2<em1(IMPC)J>
- Knstrn: Knstrn<tm1b(KOMP)Wtsi>/Knstrn<tm1b(KOMP)Wtsi>
- Lclat1: Lclat1<em1(IMPC)Mbp>/Lclat1<em1(IMPC)Mbp>
- Lcn2 (lipocalin 2): Lcn2<tm1b(KOMP)Wtsi>/Lcn2<tm1b(KOMP)Wtsi>
- Ldha: Ldha<a-m1Neu>/Ldha<a-m1Neu> PMID:3595765
- Lepr: Lepr<tm1b(EUCOMM)Wtsi>/Lepr<tm1b(EUCOMM)Wtsi>
- Lin52: Lin52<em1(IMPC)J>/Lin52<+>
- Lmo2: Lmo2<tm2(cre)Thr>/Lmo2<+> PMID:19966810
- Lsm1: Lsm1<tm1b(EUCOMM)Hmgu>/Lsm1<tm1b(EUCOMM)Hmgu>
- Lyst: Lyst<tm1b(EUCOMM)Wtsi>/Lyst<tm1b(EUCOMM)Wtsi>
- Marchf8: Marchf8<em2(IMPC)Ccpcz>/Marchf8<em2(IMPC)Ccpcz>
- Mcl1: Mcl1<em1(IMPC)Mbp>/Mcl1<+>
- Med10: Med10<em1(IMPC)J>/Med10<+>
- Mgat2: Mgat2<tm1.1Jxm>/Mgat2<tm1.1Jxm> PMID:11805078
- Mgat4b (mannoside acetylglucosaminyltransferase 4, isoenzyme B): Mgat4b<tm1.1Jxm>/Mgat4b<tm1.1Jxm> PMID:20015870
- Mgst3: Mgst3<tm1a(KOMP)Wtsi>/Mgst3<tm1a(KOMP)Wtsi>
- Mims1: Fam210a<tm1b(EUCOMM)Wtsi>/Fam210a<+>
- Mki67: Mki67<em1(IMPC)Mbp>/Mki67<em1(IMPC)Mbp>
- Mmaa: Mmaa<em1(IMPC)J>/Mmaa<em1(IMPC)J>
- Msn: Msn<tm1b(EUCOMM)Hmgu>/Msn<tm1b(EUCOMM)Hmgu>
- mvu008: mvu008/mvu008 PMID:21553221
- Myo1c: Myo1c<tm1.1Biat>/Myo1c<tm1.1Biat> PMID:23593477
- Myo6: Myo6<em1(IMPC)Tcp>/Myo6<em1(IMPC)Tcp>
- Mysm1: Mysm1<tm1a(KOMP)Wtsi>/Mysm1<tm1a(KOMP)Wtsi>; Mysm1<tm1a(KOMP)Wtsi>/Mysm1<+>
- Nae1: Nae1<tm1b(EUCOMM)Wtsi>/Nae1<+>
- Nexmif: Nexmif<em1(IMPC)Tcp>/Y
- Nhlh2: Nhlh2<tm1b(KOMP)Mbp>/Nhlh2<tm1b(KOMP)Mbp>
- Nipsnap1: Nipsnap1<tm1a(EUCOMM)Wtsi>/Nipsnap1<tm1a(EUCOMM)Wtsi>
- Nmnat1: Nmnat1<tm1a(EUCOMM)Wtsi>/Nmnat1<+>
- Npm1: Npm1<tm1Ppp>/Npm1<+> PMID:16007073
- Nptn: Nptn<tm1b(EUCOMM)Hmgu>/Nptn<tm1b(EUCOMM)Hmgu>
- Oaz2: Oaz2<em1(IMPC)J>/Oaz2<em1(IMPC)J>
- Olah: Olah<tm1b(KOMP)Wtsi>/Olah<tm1b(KOMP)Wtsi>
- Osm: Osm<tm1b(KOMP)Wtsi>/Osm<tm1b(KOMP)Wtsi>
- P3h3: P3h3<tm1.1(KOMP)Vlcg>/P3h3<tm1.1(KOMP)Vlcg>
- Pa2g4 (proliferation-associated 2G4): Pa2g4<tm1a(EUCOMM)Wtsi>/Pa2g4<+>
- Padi4: Padi4<em1(IMPC)Mbp>/Padi4<em1(IMPC)Mbp>
- Pak2: Pak2<em1(IMPC)H>/Pak2<+>
- Parl: Parl<tm1a(EUCOMM)Hmgu>/Parl<+>
- Pcsk2: Pcsk2<em1(IMPC)H>/Pcsk2<em1(IMPC)H>
- Pde10a: Pde10a<em1(IMPC)H>/Pde10a<em1(IMPC)H>
- Pdgfb: Pdgfb<tm1Cbet>/Pdgfb<tm1Cbet> PMID:7958863
- Pdp1: Pdp1<em1(IMPC)Mbp>/Pdp1<em1(IMPC)Mbp>
- Peds1 (plasmanylethanolamine desaturase 1): Peds1<tm1a(KOMP)Wtsi>/Peds1<tm1a(KOMP)Wtsi>
- Pfdn6: Pfdn6<tm1.1(KOMP)Vlcg>/Pfdn6<+>
- Pgam5: Pgam5<tm1b(EUCOMM)Wtsi>/Pgam5<tm1b(EUCOMM)Wtsi>
- Pglyrp3: Pglyrp3<em1(IMPC)Ccpcz>/Pglyrp3<em1(IMPC)Ccpcz>
- Phf20l1 (PHD finger protein 20-like 1): Phf20l1<em1(IMPC)Tcp>/Phf20l1<em1(IMPC)Tcp>
- Pigc: Pigc<em1(IMPC)J>/Pigc<+>
- Pklr: Pklr<slc>/Pklr<slc> PMID:7492793
- Pnpt1: Pnpt1<tm1a(KOMP)Wtsi>/Pnpt1<+>
- Polg: Polg<tm1Prol>/Polg<tm1Prol> PMID:19734452
- Ppia: Ppia<em1(IMPC)Mbp>/Ppia<em1(IMPC)Mbp>
- Ppp2r5c: Ppp2r5c<em1(IMPC)Mbp>/Ppp2r5c<em1(IMPC)Mbp>
- Ppp6c: Ppp6c<tm1b(EUCOMM)Hmgu>/Ppp6c<+>
- Prkdc: Prkdc<scid>/Prkdc<scid> PMID:7995938
- Prkg1: Prkg1<tm2.1Naw>/Prkg1<tm2.1Naw> PMID:18443297
- Prmt9: Prmt9<em1(IMPC)J>/Prmt9<em1(IMPC)J>
- Prpf40a: Prpf40a<em1(IMPC)J>/Prpf40a<+>
- Rab2a: Rab2a<em2(IMPC)Tcp>/Rab2a<+>
- Rab3ip: Rab3ip<tm1.1(KOMP)Vlcg>/Rab3ip<tm1.1(KOMP)Vlcg>
- Rad18: Rad18<tm1a(EUCOMM)Wtsi>/Rad18<tm1a(EUCOMM)Wtsi>
- Rai14: Rai14<em1(IMPC)J>/Rai14<+>
- Ranbp10: Ranbp10<Gt(RRZ226)Byg>/Ranbp10<Gt(RRZ226)Byg> PMID:19801445
- Rasa3: Rasa3<scat>/Rasa3<scat> PMID:33370780
- Rcor3: Rcor3<em1(IMPC)J>/Rcor3<em1(IMPC)J>
- Relch: Relch<em1(IMPC)J>/Relch<em1(IMPC)J>
- Rft1: Rft1<tm1b(KOMP)Wtsi>/Rft1<+>
- Rgs4: Rgs4<em1(IMPC)H>/Rgs4<em1(IMPC)H>
- Rgsc669: Rgsc669/Rgsc669<+>
- Rhobtb3: Rhobtb3<tm1a(KOMP)Wtsi>/Rhobtb3<tm1a(KOMP)Wtsi>
- Rhou: Rhou<tm1a(KOMP)Wtsi>/Rhou<tm1a(KOMP)Wtsi>
- Ric1: Ric1<tm1a(EUCOMM)Hmgu>/Ric1<tm1a(EUCOMM)Hmgu>
- Rnf180: Rnf180<em1(IMPC)J>/Rnf180<em1(IMPC)J>
- Rnf25: Rnf25<tm1.1(KOMP)Vlcg>/Rnf25<tm1.1(KOMP)Vlcg>
- Rnf43: Rnf43<em1(IMPC)Tcp>/Rnf43<em1(IMPC)Tcp>
- Rnps1: Rnps1<em1(IMPC)Hmgu>/Rnps1<+>
- Rpa1: Rpa1<tm1b(KOMP)Wtsi>/Rpa1<+>
- Rps12: Rps12<em1.1Nbakr>/Rps12<+> PMID:37272618
- Rps7: Rps7<Mtu>/Rps7<+> PMID:23382688
- Sacs: Sacs<em1(IMPC)Tcp>/Sacs<+>; Sacs<em1(IMPC)Tcp>/Sacs<em1(IMPC)Tcp>
- Sap30: Sap30<em1(IMPC)J>/Sap30<em1(IMPC)J>
- Satb2: Satb2<em3(IMPC)Tcp>/Satb2<+>
- Selenbp1: Selenbp1<tm1b(KOMP)Wtsi>/Selenbp1<tm1b(KOMP)Wtsi>
- Sesn1: Sesn1<tm1b(EUCOMM)Wtsi>/Sesn1<tm1b(EUCOMM)Wtsi>
- Sf3b1: Sf3b1<tm1Hko>/Sf3b1<+> PMID:25481243
- Slc29a1: Slc29a1<tm2b(NCOM)Mfgc>/Slc29a1<tm2b(NCOM)Mfgc>
- Slc40a1: Slc40a1<tm1.1Mmfe>/Slc40a1<tm1.1Mmfe> PMID:25100063
- Slc44a5: Slc44a5<tm1a(KOMP)Wtsi>/Slc44a5<tm1a(KOMP)Wtsi>
- Slc4a1: Slc4a1<tm1Phsl>/Slc4a1<tm1Phsl> PMID:19567882
- Slc7a2: Slc7a2<tm1b(EUCOMM)Hmgu>/Slc7a2<tm1b(EUCOMM)Hmgu>
- Slc7a5: Slc7a5<em1(IMPC)H>/Slc7a5<+>
- Slfn1: Slfn1<tm1.1(KOMP)Vlcg>/Slfn1<tm1.1(KOMP)Vlcg>
- Smap1: Smap1<tm1.1Sata>/Smap1<tm1.1Sata> PMID:23434593
- Smarcc2: Smarcc2<em1(IMPC)J>/Smarcc2<+>
- Smarcd2 (SWI/SNF related BAF chromatin remodeling complex subunit D2): Smarcd2<tm1.1(KOMP)Vlcg>/Smarcd2<+>
- Snai2: Snai2<tm2Grid>/Snai2<tm2Grid> PMID:12149208
- Snx3 (sorting nexin 3): Snx3<tm1.1(KOMP)Vlcg>/Snx3<+>
- Son: Son<em1.1Bcgen>/Son<+> PMID:38290089
- Sox13: Sox13<tm1a(EUCOMM)Wtsi>/Sox13<tm1a(EUCOMM)Wtsi>
- Sox21: Sox21<em1(IMPC)Mbp>/Sox21<em1(IMPC)Mbp>
- Spi1: Spi1<tm2b(EUCOMM)Wtsi>/Spi1<+>
- Spta1: Spta1<sph-ha>/Spta1<sph-ha> PMID:6763106; Spta1<sph-4J>/Spta1<sph-4J> PMID:20056793; Spta1<sph>/Spta1<sph> PMID:6763106
- Ssu2: Ssu2<em1(IMPC)Ccpcz>/Ssu2<em1(IMPC)Ccpcz>
- Stra6l: Stra6l<tm1b(KOMP)Wtsi>/Stra6l<tm1b(KOMP)Wtsi>
- Stxbp1: Stxbp1<tm1b(EUCOMM)Hmgu>/Stxbp1<+>
- Syt17: Syt17<tm1b(KOMP)Wtsi>/Syt17<tm1b(KOMP)Wtsi>
- Tbc1d4: Tbc1d4<tm1b(EUCOMM)Hmgu>/Tbc1d4<tm1b(EUCOMM)Hmgu>
- Tex2: Tex2<tm1.1(KOMP)Vlcg>/Tex2<+>
- Tex21: Tex21<em1(IMPC)J>/Tex21<em1(IMPC)J>
- Tfap4: Tfap4<tm1.1(KOMP)Vlcg>/Tfap4<tm1.1(KOMP)Vlcg>
- Tfr2 (transferrin receptor 2): Tfr2<em1(IMPC)Rbrc>/Tfr2<em1(IMPC)Rbrc>
- Thoc1: Thoc1<em1(IMPC)Ccpcz>/Thoc1<+>
- Thsd1: Thsd1<tm1.1(KOMP)Vlcg>/Thsd1<tm1.1(KOMP)Vlcg>
- Timp3: Timp3<tm1.1(KOMP)Vlcg>/Timp3<tm1.1(KOMP)Vlcg>
- Tmcc2: Tmcc2<em1Tar>/Tmcc2<em1Tar> PMID:35563652
- Tmem165: Tmem165<tm1e(EUCOMM)Wtsi>/Tmem165<tm1e(EUCOMM)Wtsi>
- Tomt: Tomt<em1(IMPC)Tcp>/Tomt<em1(IMPC)Tcp>
- Top2a: Top2a<em2(IMPC)Tcp>/Top2a<+>
- Tpi1: Tpi1<a-m6Neu>/Tpi1<a-m6Neu> PMID:19220926
- Trappc2l: Trappc2l<em1(IMPC)Mbp>/Trappc2l<em1(IMPC)Mbp>
- Trf: Trf<em1(IMPC)J>/Trf<+>
- Trim58: Trim58<em1(IMPC)Mbp>/Trim58<em1(IMPC)Mbp>
- Trmt1: Trmt1<tm1b(EUCOMM)Hmgu>/Trmt1<+>
- Trpc2: Trpc2<tm1Dlc>/Trpc2<tm1Dlc> PMID:21924222
- Trrap: Trrap<tm1a(EUCOMM)Wtsi>/Trrap<+>
- Tst: Tst<tm1.1(KOMP)Vlcg>/Tst<tm1.1(KOMP)Vlcg>
- Ube2e2: Ube2e2<tm1b(KOMP)Wtsi>/Ube2e2<tm1b(KOMP)Wtsi>
- Ube2i: Ube2i<em1(IMPC)J>/Ube2i<+>
- Ube2j2: Ube2j2<em1(IMPC)Rbrc>/Ube2j2<em1(IMPC)Rbrc>
- Ubl7: Ubl7<em1(IMPC)Tcp>/Ubl7<em1(IMPC)Tcp>
- Ubxn1: Ubxn1<em1(IMPC)J>/Ubxn1<em1(IMPC)J>
- Uck2: Uck2<em1(IMPC)J>/Uck2<em1(IMPC)J>
- Ulk1 (unc-51 like kinase 1): Ulk1<tm1.1Thsn>/Ulk1<tm1.1Thsn> PMID:18539900
- Usp32: Usp32<em1(IMPC)Mhzh>/Usp32<+>
- Usp38: Usp38<tm1b(EUCOMM)Hmgu>/Usp38<tm1b(EUCOMM)Hmgu>
- Vezt: Vezt<tm1b(EUCOMM)Hmgu>/Vezt<+>
- Vkorc1l1: Vkorc1l1<em1(IMPC)J>/Vkorc1l1<em1(IMPC)J>
- Vps13b (vacuolar protein sorting 13B): Vps13b<em1(IMPC)Tcp>/Vps13b<em1(IMPC)Tcp>
- Xbp1: Xbp1<tm1b(EUCOMM)Wtsi>/Xbp1<+>
- Xrcc5: Xrcc5<em1(IMPC)Ccpcz>/Xrcc5<em1(IMPC)Ccpcz>
- Ypel3: Ypel3<tm1.1(KOMP)Vlcg>/Ypel3<tm1.1(KOMP)Vlcg>
- Zbtb43: Zbtb43<tm1b(KOMP)Mbp>/Zbtb43<tm1b(KOMP)Mbp>
- Zfand6: Zfand6<em1(IMPC)Mbp>/Zfand6<em1(IMPC)Mbp>
- Zfp574: Zfp574<em1Btlr>/Zfp574<em1Btlr> PMID:39047044
- Zfp804a: Zfp804a<em1(IMPC)Tcp>/Zfp804a<em1(IMPC)Tcp>

Phenotype: increased mean corpuscular volume
greater than the average amount of space occupied by each red blood cell, calculated from the hematocrit and red cell count, in erythrocyte indices
Identifier: MP:0002590
Synonyms: high MCV; high mean corpuscular volume; increased MCV
Parent terms: is a abnormal mean corpuscular volume
